# response to denervation involved in regulation of muscle adaptation

Organism: Gallus gallus
Source: Gene Ontology annotations
Aspect: biological process
Evidence codes: IEA electronic annotation; ISS sequence or structural similarity

Any process that results in a change in state or activity of a cell or an organism (in terms of movement, secretion, enzyme production, gene expression, etc.) as a result of a denervation stimulus. This process occurs as part of the regulation of muscle adaptation.

Genes annotated directly (1):
- MYOG (myogenin): involved in, IEA; ISS

Identifier: GO:0014894
Parent terms: is a response to muscle inactivity; part of regulation of muscle adaptation
